Relations of Homo sapiens FAM32A in curated interaction databases, through Pathway Commons

FAM32A interacts with APEX1 (BioGRID) [PMID 34079125]; APP (BioGRID) [PMID 21244100, 21832049]; ARGLU1 (IntAct) [PMID 30698747]; ATG16L1 (BioGRID) [PMID 30196744]; CCDC22 (IntAct/BioGRID) [PMID 26496610]; CCDC60 (IntAct/BioGRID) [PMID 28514442, 33961781]; CFTR (IntAct) [PMID 31324722]; CWC22 (IntAct/BioGRID) [PMID 22365833]; DPF2 (BioGRID) [PMID 28533407]; FBL (BioGRID) [PMID 34079125]; FOXA1 (BioGRID) [PMID 30572598]; FOXP1 (BioGRID) [PMID 35831314]; MAGEA9 (BioGRID) [PMID 33961781]; MAGEA9B (BioGRID) [PMID 33961781]; MAPT (IntAct) [PMID 35063084]; MRPL53 (BioGRID) [PMID 33961781]; MYC (BioGRID) [PMID 30415952, 35013218]; MYCN (BioGRID) [PMID 35013218]; NIFK (BioGRID) [PMID 34079125]; NSFL1C (IntAct/HPRD) [PMID 16169070]; NUP43 (BioGRID) [PMID 37689310]; PAX5 (BioGRID) [PMID 35831314]; POLR1G (BioGRID) [PMID 34079125]; RAF1 (BioGRID) [PMID 36244648]; RPS24 (BioGRID) [PMID 34079125].
FAM32A interacts with SLX4 (BioGRID) [PMID 37071664]; UBE2O (BioGRID) [PMID 36273042]; ZRANB1 (BioGRID) [PMID 35944360].